# congenital myopathy

Organism: Drosophila melanogaster
Source: Alliance of Genome Resources disease annotations
Evidence codes: IEA electronic annotation

A myopathy that is characterized by hypotonia and weakness, usually present from birth.

Associated genes (2):
- Hacd1 (3-hydroxyacyl-CoA dehydratase 1): implicated via orthology, IEA based on HACD1 (Hsa)
- Zasp52 (Z band alternatively spliced PDZ-motif protein 52): implicated via orthology, IEA based on Ldb3 (Mmu)

Further genes annotated to more specific terms (61):
Act87E, Act88F, Actn, Alr, Amph, Arp53D, bt, Ca-alpha1D, CG13133, CG1812, CG2887, CG3632, CG4461, CG5001, CG5026, CG6873, cher, ClC-a, Cont, Ctns, DnaJ-1, Drp1, drpr, EDTP, Fmr1,
gsb, gsb-n, Hil, Hmgs, Hsp22, Hsp23, Hsp26, Hsp67Ba, Hsp67Bc, jp, l(2)efl, Mhc, Mhcl, Mlc-c, Mlc2, MnM, mst, mtm, Mtmr6, nau, para, prd, Pyroxd1, RyR, shi,
shot, sls, Stacl, stv, Svil, Synd, Tm1, Tm2, tsr, unc-45, up

Identifier: DOID:0081337
Synonyms: Batten Turner congenital myopathy
Parent terms: is a myopathy
Child terms with annotated genes: congenital myopathy 13 (1); congenital myopathy 25 (1); congenital myopathy 27 (1); congenital myopathy 28 (1); congenital myopathy 29 (1); Compton-North congenital myopathy (1); congenital myopathy 4A (2); congenital myopathy 6 (1); congenital myopathy 1B (1); congenital myopathy 2B (1); congenital myopathy 2C (1); congenital myopathy 5 (1); congenital myopathy 8 (1); congenital myopathy 9A (1); congenital myopathy 9B (1); congenital myopathy 10B (1); congenital myopathy 14 (1); congenital myopathy 16 (1); congenital myopathy 17 (1); congenital myopathy 18 (1); congenital myopathy 19 (3); congenital myopathy 20 (1); congenital myopathy 21 (3); congenital myopathy 22A (1); congenital myopathy 22B (1); congenital myopathy 4B (1); congenital myopathy 23 (2); hyaline body myopathy (1); congenital myopathy 10A (1); myotonia congenita (4); nemaline myopathy (10); congenital myopathy 1A (1); congenital structural myopathy (31)
